Gene set: vitamin transport
Species: Homo sapiens
Database: Harmonizome dataset GO Biological Process Annotations 2025
Description: The directed movement of vitamins into, out of or within a cell, or between cells, by means of some agent such as a transporter or pore. A vitamin is one of a number of unrelated organic substances that occur in many foods in small amounts and that are necessary in trace amounts for the normal metabolic functioning of the body. (Gene Ontology, GO_0051180)
Link: http://amigo.geneontology.org/amigo/term/GO:0051180
Set type: biological process
Association: gene-biological process associations from curated gene annotations
Measurement: association by literature curation

Genes (42):
SLC27A1, NPC1L1, SLC35F3, SLC19A3, FOLR2, SLC2A8, SLC52A1, ABCD4, SLC2A1, SLC2A9, SLC19A2, SLC2A4, SLC2A5, SLC22A1, SLC2A3, ABCG2, SLC46A1, CBLIF, SLC2A14, LRP2, SLC2A2, AMN, SLC19A1, PDPN, CUBN,
SLC52A2, SLC52A3, AFM, TCN2, SLC5A6, FOLR3, TTPA, SLC2A10, ABCC1, GC, SLC2A6, CD320, SLC2A11, SLC2A7, APOA1, TCN1, SLC23A1
